Transcription factor: ZBTB7A (zinc finger and BTB domain containing 7A)
Species: Homo sapiens
Database: TransmiR v3, ChIP-seq

Level 1: binding at a predicted promoter (301):
hsa-mir-4732, hsa-mir-10399, hsa-mir-4740, hsa-mir-1470, hsa-mir-4422, hsa-mir-3908, hsa-mir-10525, hsa-mir-5584, hsa-mir-219a-1, hsa-mir-3200, hsa-mir-12127, hsa-mir-139, hsa-mir-5087, hsa-mir-6880, hsa-mir-4703, hsa-mir-548u, hsa-mir-4522, hsa-mir-200b, hsa-mir-606, hsa-mir-3913-1, hsa-mir-4513, hsa-mir-548aa-2, hsa-mir-1205, hsa-mir-197, hsa-mir-4716,
hsa-mir-451a, hsa-mir-6842, hsa-mir-4284, hsa-mir-5692c-2, hsa-mir-16-1, hsa-mir-885, hsa-mir-194-2, hsa-mir-3180-2, hsa-mir-3921, hsa-mir-7847, hsa-mir-6813, hsa-mir-6073, hsa-mir-6770-2, hsa-mir-6837, hsa-mir-1302-2, hsa-mir-6782, hsa-mir-144, hsa-mir-1288, hsa-mir-6129, hsa-mir-12128, hsa-mir-4710, hsa-mir-3650, hsa-mir-10394, hsa-mir-15a, hsa-mir-3202-2,
hsa-mir-4251, hsa-mir-7850, hsa-mir-10401, hsa-mir-4420, hsa-mir-548ax, hsa-mir-3195, hsa-mir-3648-1, hsa-mir-5703, hsa-mir-4767, hsa-mir-6740, hsa-mir-3678, hsa-mir-10400, hsa-mir-1843, hsa-mir-548f-3, hsa-mir-1179, hsa-mir-5191, hsa-mir-3180-5, hsa-mir-1225, hsa-mir-4753, hsa-mir-7159, hsa-mir-23a, hsa-mir-4322, hsa-mir-1305, hsa-mir-6823, hsa-mir-4645,
hsa-mir-1208, hsa-mir-659, hsa-mir-3913-2, hsa-mir-4514, hsa-mir-153-1, hsa-mir-3675, hsa-mir-3927, hsa-mir-4515, hsa-mir-10523, hsa-mir-718, hsa-mir-3155b, hsa-mir-3191, hsa-mir-12130, hsa-mir-342, hsa-mir-4442, hsa-mir-12136, hsa-mir-3180-3, hsa-mir-10395, hsa-mir-192, hsa-mir-4487, hsa-mir-661, hsa-mir-6872, hsa-mir-9903, hsa-mir-3161, hsa-mir-4754,
hsa-mir-5688, hsa-mir-3665, hsa-mir-151b, hsa-mir-1184-1, hsa-mir-6736, hsa-mir-4656, hsa-mir-4666a, hsa-mir-568, hsa-mir-6859-2, hsa-mir-4731, hsa-mir-6731, hsa-mir-27b, hsa-mir-8063, hsa-mir-383, hsa-mir-3193, hsa-mir-7-2, hsa-mir-6132, hsa-mir-129-1, hsa-mir-4678, hsa-mir-1233-1, hsa-mir-6857, hsa-mir-3667, hsa-mir-4520-2, hsa-mir-128-2, hsa-mir-181b-2,
hsa-mir-6787, hsa-mir-4667, hsa-mir-5707, hsa-mir-4516, hsa-mir-12122, hsa-mir-5787, hsa-mir-7155, hsa-mir-3178, hsa-mir-27a, hsa-mir-4736, hsa-mir-6505, hsa-mir-3180-1, hsa-mir-4309, hsa-mir-4252, hsa-mir-3122, hsa-mir-200c, hsa-mir-3188, hsa-mir-12114, hsa-mir-212, hsa-mir-4489, hsa-mir-6089-1, hsa-mir-3648-2, hsa-mir-6754, hsa-mir-3134, hsa-mir-4763,
hsa-mir-11401, hsa-let-7a-3, hsa-mir-12129, hsa-mir-2467, hsa-mir-4437, hsa-mir-4700, hsa-mir-9898, hsa-mir-6764, hsa-mir-4329, hsa-mir-6756, hsa-mir-4530, hsa-mir-181c, hsa-mir-5680, hsa-mir-5188, hsa-mir-6511a-2, hsa-mir-6745, hsa-mir-8089, hsa-mir-760, hsa-mir-1976, hsa-mir-4706, hsa-mir-4728, hsa-mir-4441, hsa-mir-1302-10, hsa-mir-4638, hsa-mir-181d,
hsa-mir-429, hsa-mir-4757, hsa-mir-12133, hsa-mir-4660, hsa-mir-6722, hsa-mir-12119, hsa-mir-6501, hsa-mir-4804, hsa-mir-1267, hsa-mir-7706, hsa-mir-3190, hsa-mir-3661, hsa-mir-10392, hsa-mir-548l, hsa-mir-639, hsa-mir-9-2, hsa-mir-3202-1, hsa-mir-1199, hsa-mir-4648, hsa-mir-4323, hsa-mir-6757, hsa-mir-6077, hsa-mir-1284, hsa-mir-99b, hsa-mir-5696,
hsa-mir-4746, hsa-mir-10398, hsa-mir-643, hsa-mir-6863, hsa-mir-1915, hsa-mir-4440, hsa-mir-592, hsa-mir-4665, hsa-mir-320b-1, hsa-mir-3649, hsa-mir-548o, hsa-mir-11399, hsa-mir-141, hsa-mir-6081, hsa-mir-7844, hsa-mir-1271, hsa-mir-10396a, hsa-mir-6716, hsa-mir-3125, hsa-mir-564, hsa-mir-3928, hsa-mir-190a, hsa-mir-195, hsa-mir-1302-3, hsa-mir-497,
hsa-mir-3194, hsa-mir-1231, hsa-mir-6753, hsa-mir-6887, hsa-mir-670, hsa-let-7e, hsa-mir-1234, hsa-mir-4505, hsa-mir-3664, hsa-mir-24-2, hsa-mir-6744, hsa-mir-1207, hsa-mir-6773, hsa-mir-200a, hsa-mir-10397, hsa-mir-4734, hsa-mir-1538, hsa-mir-378i, hsa-mir-132, hsa-mir-2116, hsa-mir-129-2, hsa-mir-5684, hsa-mir-1206, hsa-mir-12124, hsa-mir-335,
hsa-mir-4802, hsa-mir-10a, hsa-mir-5693, hsa-mir-125a, hsa-mir-6800, hsa-mir-4793, hsa-mir-759, hsa-mir-3197, hsa-mir-3143, hsa-mir-4298, hsa-mir-3714, hsa-mir-12126, hsa-mir-6510, hsa-mir-6765, hsa-mir-4521, hsa-mir-8084, hsa-mir-9-3, hsa-mir-5004, hsa-let-7b, hsa-mir-4303, hsa-mir-181a-2, hsa-mir-24-1, hsa-mir-561, hsa-mir-23b, hsa-mir-1286,
hsa-mir-3940, hsa-mir-4750, hsa-mir-4785, hsa-mir-3674, hsa-mir-3180-4, hsa-mir-26b, hsa-mir-563, hsa-mir-4795, hsa-mir-12118, hsa-mir-4743, hsa-mir-4484, hsa-mir-7846, hsa-mir-1260b, hsa-mir-4640, hsa-mir-1285-2, hsa-mir-3613, hsa-mir-6883, hsa-mir-7112, hsa-mir-3945, hsa-mir-185, hsa-mir-6529, hsa-mir-4304, hsa-mir-1302-9, hsa-mir-4800, hsa-mir-7-3,
hsa-mir-4531

Level 2: binding at a promoter supported by high-throughput data (650):
hsa-let-7a-1, hsa-let-7d, hsa-let-7f-1, hsa-let-7f-2, hsa-let-7g, hsa-let-7i, hsa-mir-101-1, hsa-mir-103a-1, hsa-mir-103a-2, hsa-mir-106b, hsa-mir-1178, hsa-mir-1180, hsa-mir-1181, hsa-mir-1182, hsa-mir-1183, hsa-mir-1200, hsa-mir-1204, hsa-mir-1224, hsa-mir-1226, hsa-mir-1227, hsa-mir-1228, hsa-mir-1229, hsa-mir-1236, hsa-mir-1237, hsa-mir-1238,
hsa-mir-1244-1, hsa-mir-1253, hsa-mir-1254-1, hsa-mir-1255b-2, hsa-mir-1256, hsa-mir-126, hsa-mir-1268b, hsa-mir-1273c, hsa-mir-1273d, hsa-mir-1273f, hsa-mir-1273g, hsa-mir-1273h, hsa-mir-1278, hsa-mir-128-1, hsa-mir-1281, hsa-mir-1285-1, hsa-mir-1287, hsa-mir-1289-1, hsa-mir-1291, hsa-mir-1292, hsa-mir-1293, hsa-mir-1294, hsa-mir-1296, hsa-mir-1301, hsa-mir-1302-11,
hsa-mir-1302-4, hsa-mir-1302-5, hsa-mir-1303, hsa-mir-1304, hsa-mir-1307, hsa-mir-130a, hsa-mir-130b, hsa-mir-1322, hsa-mir-1343, hsa-mir-135b, hsa-mir-140, hsa-mir-142, hsa-mir-146b, hsa-mir-147b, hsa-mir-148a, hsa-mir-151a, hsa-mir-153-2, hsa-mir-1537, hsa-mir-1539, hsa-mir-155, hsa-mir-15b, hsa-mir-16-2, hsa-mir-17, hsa-mir-182, hsa-mir-1825,
hsa-mir-183, hsa-mir-186, hsa-mir-18a, hsa-mir-1908, hsa-mir-1909, hsa-mir-191, hsa-mir-1914, hsa-mir-193a, hsa-mir-193b, hsa-mir-196a-1, hsa-mir-198, hsa-mir-19a, hsa-mir-19b-1, hsa-mir-208b, hsa-mir-20a, hsa-mir-210, hsa-mir-2110, hsa-mir-22, hsa-mir-223, hsa-mir-224, hsa-mir-2276, hsa-mir-2277, hsa-mir-2278, hsa-mir-25, hsa-mir-26a-2,
hsa-mir-2861, hsa-mir-2909, hsa-mir-296, hsa-mir-298, hsa-mir-301a, hsa-mir-301b, hsa-mir-3064, hsa-mir-30b, hsa-mir-30c-1, hsa-mir-30d, hsa-mir-30e, hsa-mir-3115, hsa-mir-3120, hsa-mir-3121, hsa-mir-3127, hsa-mir-3128, hsa-mir-3132, hsa-mir-3133, hsa-mir-3135a, hsa-mir-3137, hsa-mir-3138, hsa-mir-3139, hsa-mir-3140, hsa-mir-3146, hsa-mir-3150a,
hsa-mir-3153, hsa-mir-3155a, hsa-mir-3157, hsa-mir-3158-1, hsa-mir-3160-1, hsa-mir-3162, hsa-mir-3163, hsa-mir-3164, hsa-mir-3165, hsa-mir-3173, hsa-mir-3174, hsa-mir-3175, hsa-mir-3176, hsa-mir-3177, hsa-mir-3179-1, hsa-mir-3179-4, hsa-mir-3181, hsa-mir-3183, hsa-mir-3189, hsa-mir-3192, hsa-mir-3196, hsa-mir-3198-2, hsa-mir-3199-2, hsa-mir-32, hsa-mir-320a,
hsa-mir-320b-2, hsa-mir-320e, hsa-mir-324, hsa-mir-326, hsa-mir-330, hsa-mir-339, hsa-mir-33a, hsa-mir-33b, hsa-mir-340, hsa-mir-345, hsa-mir-3605, hsa-mir-3607, hsa-mir-3609, hsa-mir-361, hsa-mir-3610, hsa-mir-3611, hsa-mir-3614, hsa-mir-3615, hsa-mir-3619, hsa-mir-3620, hsa-mir-3651, hsa-mir-3652, hsa-mir-3653, hsa-mir-3654, hsa-mir-3655,
hsa-mir-3656, hsa-mir-3657, hsa-mir-3658, hsa-mir-365a, hsa-mir-365b, hsa-mir-3662, hsa-mir-3671, hsa-mir-3677, hsa-mir-3680-1, hsa-mir-3680-2, hsa-mir-3684, hsa-mir-3688-2, hsa-mir-3691, hsa-mir-3692, hsa-mir-378a, hsa-mir-378d-2, hsa-mir-378e, hsa-mir-3909, hsa-mir-3912, hsa-mir-3916, hsa-mir-3917, hsa-mir-3922, hsa-mir-3926-1, hsa-mir-3936, hsa-mir-3938,
hsa-mir-3939, hsa-mir-3942, hsa-mir-3944, hsa-mir-3960, hsa-mir-3973, hsa-mir-3975, hsa-mir-3978, hsa-mir-424, hsa-mir-425, hsa-mir-4257, hsa-mir-4258, hsa-mir-4263, hsa-mir-4281, hsa-mir-4292, hsa-mir-4295, hsa-mir-4296, hsa-mir-4306, hsa-mir-4308, hsa-mir-4312, hsa-mir-4315-1, hsa-mir-4315-2, hsa-mir-4326, hsa-mir-4424, hsa-mir-4434, hsa-mir-4435-1,
hsa-mir-4435-2, hsa-mir-4438, hsa-mir-4444-1, hsa-mir-4448, hsa-mir-4449, hsa-mir-4453, hsa-mir-4458, hsa-mir-4459, hsa-mir-4461, hsa-mir-4467, hsa-mir-4469, hsa-mir-4470, hsa-mir-4473, hsa-mir-4474, hsa-mir-4479, hsa-mir-4480, hsa-mir-4482, hsa-mir-4485, hsa-mir-4498, hsa-mir-4499, hsa-mir-4504, hsa-mir-450a-1, hsa-mir-450a-2, hsa-mir-450b, hsa-mir-4511,
hsa-mir-4512, hsa-mir-4517, hsa-mir-4519, hsa-mir-452, hsa-mir-4523, hsa-mir-4525, hsa-mir-4534, hsa-mir-454, hsa-mir-4632, hsa-mir-4633, hsa-mir-4637, hsa-mir-4639, hsa-mir-4641, hsa-mir-4642, hsa-mir-4644, hsa-mir-4646, hsa-mir-4647, hsa-mir-4651, hsa-mir-4653, hsa-mir-4655, hsa-mir-4657, hsa-mir-4658, hsa-mir-4659a, hsa-mir-4663, hsa-mir-4664,
hsa-mir-4668, hsa-mir-4669, hsa-mir-4672, hsa-mir-4677, hsa-mir-4680, hsa-mir-4681, hsa-mir-4684, hsa-mir-4685, hsa-mir-4687, hsa-mir-4688, hsa-mir-4690, hsa-mir-4691, hsa-mir-4698, hsa-mir-4701, hsa-mir-4707, hsa-mir-4709, hsa-mir-4714, hsa-mir-4720, hsa-mir-4721, hsa-mir-4722, hsa-mir-4723, hsa-mir-4725, hsa-mir-4726, hsa-mir-4727, hsa-mir-4729,
hsa-mir-4730, hsa-mir-4733, hsa-mir-4738, hsa-mir-4741, hsa-mir-4742, hsa-mir-4744, hsa-mir-4745, hsa-mir-4747, hsa-mir-4748, hsa-mir-4749, hsa-mir-4751, hsa-mir-4755, hsa-mir-4761, hsa-mir-4762, hsa-mir-4765, hsa-mir-4766, hsa-mir-4769, hsa-mir-4771-2, hsa-mir-4774, hsa-mir-4775, hsa-mir-4777, hsa-mir-4779, hsa-mir-4781, hsa-mir-4782, hsa-mir-4784,
hsa-mir-4786, hsa-mir-4796, hsa-mir-4797, hsa-mir-4803, hsa-mir-484, hsa-mir-486-1, hsa-mir-491, hsa-mir-4999, hsa-mir-499a, hsa-mir-5000, hsa-mir-5001, hsa-mir-5006, hsa-mir-5009, hsa-mir-5010, hsa-mir-503, hsa-mir-5047, hsa-mir-505, hsa-mir-5088, hsa-mir-5089, hsa-mir-5090, hsa-mir-5091, hsa-mir-5094, hsa-mir-5095, hsa-mir-5096, hsa-mir-5187,
hsa-mir-5189, hsa-mir-5192, hsa-mir-5194, hsa-mir-542, hsa-mir-548a-3, hsa-mir-548ac, hsa-mir-548al, hsa-mir-548aq, hsa-mir-548ar, hsa-mir-548at, hsa-mir-548au, hsa-mir-548aw, hsa-mir-548b, hsa-mir-548bb, hsa-mir-548c, hsa-mir-548d-1, hsa-mir-548e, hsa-mir-548h-1, hsa-mir-548h-3, hsa-mir-548k, hsa-mir-548n, hsa-mir-548o-2, hsa-mir-548s, hsa-mir-548t, hsa-mir-550a-1,
hsa-mir-550a-2, hsa-mir-550a-3, hsa-mir-553, hsa-mir-554, hsa-mir-555, hsa-mir-558, hsa-mir-5581, hsa-mir-5582, hsa-mir-5585, hsa-mir-5587, hsa-mir-5588, hsa-mir-559, hsa-mir-562, hsa-mir-567, hsa-mir-569, hsa-mir-5690, hsa-mir-5695, hsa-mir-5697, hsa-mir-5706, hsa-mir-571, hsa-mir-574, hsa-mir-576, hsa-mir-579, hsa-mir-580, hsa-mir-581,
hsa-mir-584, hsa-mir-586, hsa-mir-589, hsa-mir-590, hsa-mir-591, hsa-mir-593, hsa-mir-595, hsa-mir-597, hsa-mir-598, hsa-mir-600, hsa-mir-601, hsa-mir-607, hsa-mir-6070, hsa-mir-6075, hsa-mir-6079, hsa-mir-608, hsa-mir-6084, hsa-mir-609, hsa-mir-611, hsa-mir-612, hsa-mir-6124, hsa-mir-6125, hsa-mir-613, hsa-mir-6133, hsa-mir-616,
hsa-mir-619, hsa-mir-620, hsa-mir-621, hsa-mir-623, hsa-mir-624, hsa-mir-625, hsa-mir-626, hsa-mir-627, hsa-mir-628, hsa-mir-630, hsa-mir-632, hsa-mir-635, hsa-mir-636, hsa-mir-637, hsa-mir-638, hsa-mir-640, hsa-mir-641, hsa-mir-642a, hsa-mir-644a, hsa-mir-647, hsa-mir-648, hsa-mir-6502, hsa-mir-6504, hsa-mir-6506, hsa-mir-6508,
hsa-mir-6509, hsa-mir-6511a-1, hsa-mir-6511b-1, hsa-mir-6511b-2, hsa-mir-6512, hsa-mir-6513, hsa-mir-6514, hsa-mir-6515, hsa-mir-6516, hsa-mir-652, hsa-mir-658, hsa-mir-664a, hsa-mir-671, hsa-mir-6717, hsa-mir-6719, hsa-mir-6721, hsa-mir-6726, hsa-mir-6727, hsa-mir-6728, hsa-mir-6729, hsa-mir-6732, hsa-mir-6733, hsa-mir-6734, hsa-mir-6735, hsa-mir-6737,
hsa-mir-6738, hsa-mir-6739, hsa-mir-6741, hsa-mir-6742, hsa-mir-6743, hsa-mir-6746, hsa-mir-6747, hsa-mir-6748, hsa-mir-6749, hsa-mir-6750, hsa-mir-6751, hsa-mir-6752, hsa-mir-6755, hsa-mir-6759, hsa-mir-6761, hsa-mir-6762, hsa-mir-6763, hsa-mir-6766, hsa-mir-6767, hsa-mir-6768, hsa-mir-6769a, hsa-mir-6770-1, hsa-mir-6770-3, hsa-mir-6771, hsa-mir-6772,
hsa-mir-6775, hsa-mir-6776, hsa-mir-6777, hsa-mir-6778, hsa-mir-6779, hsa-mir-6780a, hsa-mir-6780b, hsa-mir-6781, hsa-mir-6783, hsa-mir-6784, hsa-mir-6785, hsa-mir-6786, hsa-mir-6789, hsa-mir-6790, hsa-mir-6791, hsa-mir-6792, hsa-mir-6793, hsa-mir-6794, hsa-mir-6796, hsa-mir-6797, hsa-mir-6798, hsa-mir-6799, hsa-mir-6801, hsa-mir-6802, hsa-mir-6803,
hsa-mir-6804, hsa-mir-6805, hsa-mir-6806, hsa-mir-6807, hsa-mir-6808, hsa-mir-6810, hsa-mir-6812, hsa-mir-6815, hsa-mir-6816, hsa-mir-6817, hsa-mir-6818, hsa-mir-6819, hsa-mir-6820, hsa-mir-6821, hsa-mir-6822, hsa-mir-6824, hsa-mir-6825, hsa-mir-6826, hsa-mir-6828, hsa-mir-6829, hsa-mir-6830, hsa-mir-6831, hsa-mir-6832, hsa-mir-6833, hsa-mir-6834,
hsa-mir-6835, hsa-mir-6836, hsa-mir-6838, hsa-mir-6840, hsa-mir-6843, hsa-mir-6844, hsa-mir-6845, hsa-mir-6846, hsa-mir-6847, hsa-mir-6848, hsa-mir-6849, hsa-mir-6850, hsa-mir-6852, hsa-mir-6853, hsa-mir-6854, hsa-mir-6855, hsa-mir-6856, hsa-mir-6859-1, hsa-mir-6859-3, hsa-mir-6861, hsa-mir-6862-1, hsa-mir-6862-2, hsa-mir-6864, hsa-mir-6865, hsa-mir-6866,
hsa-mir-6867, hsa-mir-6868, hsa-mir-6870, hsa-mir-6871, hsa-mir-6873, hsa-mir-6874, hsa-mir-6875, hsa-mir-6877, hsa-mir-6878, hsa-mir-6879, hsa-mir-6881, hsa-mir-6882, hsa-mir-6885, hsa-mir-6886, hsa-mir-6888, hsa-mir-6889, hsa-mir-6890, hsa-mir-6892, hsa-mir-6893, hsa-mir-6894, hsa-mir-6895, hsa-mir-7-1, hsa-mir-7106, hsa-mir-7107, hsa-mir-7108,
hsa-mir-7109, hsa-mir-7111, hsa-mir-7113, hsa-mir-7114, hsa-mir-7150, hsa-mir-7161, hsa-mir-744, hsa-mir-761, hsa-mir-762, hsa-mir-765, hsa-mir-766, hsa-mir-769, hsa-mir-7703, hsa-mir-7705, hsa-mir-7851, hsa-mir-7854, hsa-mir-7855, hsa-mir-7856, hsa-mir-7974, hsa-mir-7976, hsa-mir-8055, hsa-mir-8064, hsa-mir-8072, hsa-mir-8075, hsa-mir-8077,
hsa-mir-8085, hsa-mir-8086, hsa-mir-8485, hsa-mir-873, hsa-mir-876, hsa-mir-877, hsa-mir-921, hsa-mir-922, hsa-mir-92a-1, hsa-mir-92b, hsa-mir-93, hsa-mir-933, hsa-mir-937, hsa-mir-939, hsa-mir-940, hsa-mir-941-1, hsa-mir-941-2, hsa-mir-941-3, hsa-mir-941-4, hsa-mir-941-5, hsa-mir-942, hsa-mir-943, hsa-mir-95, hsa-mir-96, hsa-mir-98
